Organism: Danio rerio
Source: FishEnrichr
Each entry lists genes annotated to a Gene Ontology biological process.

## response to steroid hormone (GO:0048545)
Genes: abhd2a, paqr7a, paqr7b, cyp2k22, abhd2b, hamp, paqr8, cyp19a1b

## protein K11-linked deubiquitination (GO:0035871)
Genes: usp37, si:dkey-37f18, usp30, yod1, otud7b

## negative regulation of hemopoiesis (GO:1903707)
Genes: cisha, nfkbiaa, irf4a, gpr65, smyd5

## excitatory postsynaptic potential (GO:0060079)
Genes: grin2cb, grin2aa, grin2bb, grin2ab, grin2da, npffl, npas4b, npas4a

## anterior/posterior pattern specification involved in pronephros development (GO:0034672)
Genes: pax8, hnf1bb, wwtr1, cyp26a1, hnf1ba, pax2a

## Wnt signaling pathway, calcium modulating pathway (GO:0007223)
Genes: fzd2, ryk, plcd4a, wnt5b, sec14l8

## regulation of glial cell proliferation (GO:0060251)
Genes: adcyap1a, nf1a, stat3, dner, nf1b, adcyap1b

## mitotic spindle midzone assembly (GO:0051256)
Genes: cdc14ab, si:ch1073-266p11, cdc14b, cdc14aa, aurkb, ewsr1a, kif23

## cellular response to leucine starvation (GO:1990253)
Genes: sesn2, sesn3, impact, si:zfos-80g12, sesn1

## regulation of epithelial cell proliferation (GO:0050678)
Genes: pdgfbb, trpm7, bbs1, llgl2, adora2aa, bbs4

## negative regulation of blood pressure (GO:0045776)
Genes: nos2a, nos2b, prcp, nos1, apln

## regulation of oligodendrocyte progenitor proliferation (GO:0070445)
Genes: adgrg1, adcyap1a, ihhb, sirt2, adcyap1b

## positive regulation of mitotic cell cycle (GO:0045931)
Genes: cdc25d, dusp3a, cdc25b, pebp1, dusp3b, ndc80, brca2, pmaip1

## intestinal epithelial cell differentiation (GO:0060575)
Genes: med24, ascl1a, stk11, cdx1b, agr2, tsc2

## atrioventricular valve formation (GO:0003190)
Genes: ugdh, gata2a, tbx5a, pdlim7, cemip2

## positive regulation of hematopoietic stem cell differentiation (GO:1902038)
Genes: ddx46, bloc1s2, supt5h, nelfb, nelfe

## peptidyl-lysine dimethylation (GO:0018027)
Genes: setd7, smyd2b, setd3, smyd2a, cskmt

## regulation of vascular endothelial growth factor signaling pathway (GO:1900746)
Genes: pink1, cds2, cad, vegfc, cemip2

## regulation of epiboly involved in gastrulation with mouth forming second (GO:1904086)
Genes: plcd4a, gdf3, fdx1, flot2a, sec14l8

## exonucleolytic trimming to generate mature 3'-end of 5.8S rRNA from tricistronic rRNA transcript (SSU-rRNA, 5.8S rRNA, LSU-rRNA) (GO:0000467)
Genes: exosc7, exosc8, exosc9, eri1, gnl3, exosc2, exosc3

## regulation of small GTPase mediated signal transduction (GO:0051056)
Genes: inf2, mmd, robo4, diaph2, arhgap18, arhgap19

## gpr4
Genes: LOC101885604, LOC101882856, f2rl1.1

## magnesium ion transport (GO:0015693)
Genes: mrs2, magt1, nipal4, nipal3, tusc3, nipa2, nipa1, zgc:101583

## negative regulation of extrinsic apoptotic signaling pathway (GO:2001237)
Genes: src, snx13, eya4, cflara, eya3, eya2, eya1

## segmentation (GO:0035282)
Genes: ptk7a, wnt1, wnt8a, tcf7l1b, rps19, rfng, pou5f3

## mRNA cleavage (GO:0006379)
Genes: ago3b, clp1, cpsf1, wdr33, cstf3, pcf11

## acetylcholine biosynthetic process (GO:0008292)
Genes: LOC101884918, LOC799259, chata, slc5a7a, slc44a4

## regulation of receptor-mediated endocytosis (GO:0048259)
Genes: hip1, hip1rb, hspa8, bmp2k, mib2, mib1, notch3, notch1a

## macromolecular complex assembly (GO:0065003)
Genes: si:ch1073-174d20, st13, afg3l2, bmp7a, bmp2b

## caudal fin morphogenesis (GO:0035143)
Genes: smo, acvr1l, shha, chrd, tll1, prp, gja1b

## lamc1
Genes: zdhhc16a

## tRNA splicing, via endonucleolytic cleavage and ligation (GO:0006388)
Genes: tsen2, rtcb, tslig1, clp1, rtraf, tsen34

## positive regulation of cAMP biosynthetic process (GO:0030819)
Genes: gpr161b, mc4r, vipb, ghrh, mrap2b, vip

## regulation of myoblast fusion (GO:1901739)
Genes: myog, ripor2, mapk14a, mapk14b, myod1, myf6, myf5, plekho1b

## arginine biosynthetic process (GO:0006526)
Genes: ass1, cad, cps1, asl, otc, nags

## ventral spinal cord interneuron specification (GO:0021521)
Genes: prdm12b, lhx3, lhx4, evx2, evx1, mib1, gli1

## positive regulation of neural retina development (GO:0061075)
Genes: atp6v1h, olfm1a, csf1ra, dlx2a, dlx1a

## regulation of muscle organ development (GO:0048634)
Genes: lef1, hhip, ptch1, ptch2, pip4k2aa, taf3

## limb morphogenesis (GO:0035108)
Genes: lef1, etv4, sp8b, etv5b, etv5a, sp9, tfap2b

## endocardial progenitor cell migration to the midline involved in heart field formation (GO:0003262)
Genes: sox32, vegfaa, gna13a, slit2, gna13b, robo1


Collection: GO Biological Process 2018
